Organism: Bos taurus
Source: Gene Ontology annotations
Aspect: biological process
Evidence codes: IEA electronic annotation

Genes annotated directly (2):
- WDR82 (WD repeat domain 82): involved in, IEA
- ZC3H4 (zinc finger CCCH-type containing 4): involved in, IEA

GO term: lncRNA catabolic process
The chemical reactions and pathways resulting in the breakdown of lncRNAs, non-coding RNAs over 200 nucleotides in length.
Identifier: GO:0110064
Synonyms: lncRNA breakdown; lncRNA catabolism; lncRNA degradation
Parent terms: is a RNA catabolic process
